Gene set: PMC3378872-supp Gks031 nar-01517-m-2011-File013.xlsx-229 Genes Up In MT1KO-Supplementary Table 2A Numbers Respresent Log2 Values
Species: Homo sapiens
Database: Enrichr library Rummagene signatures
Study: PMC3378872
Set type: gene sets mined from supplementary tables of open-access papers
Resource: https://rummagene.com/

Labelled up (194):
PAX6 H4C2 IZUMO4 PURB BMP7 RHOBTB2 ARID5B H4C5 CT45A2 ARG2 PLA2G7 BAX CTSB F2R LPIN3 SOHLH2 MXD4 CD24 KRT33A ALKBH7 H4C11 MTMR9 AKT1S1 MXRA8 MAGEA9
NXT2 PIAS3 SDC3 KRTAP2-2 GPR158 KRTAP2-1 MAGEA4 EID1 GLTP SLC2A8 SLC35G4 NLRP1 ACADVL SLC75A1 KRT19 TRIM50 DACT3 CTSK CORO1A MAGEA11 BAMBI ANKRD9 BAIAP3 SLC35G3 PLAG1
RCAN2 ITGA7 RDH5 MFGE8 CT45A9 MAGEA3 ICAM2 AGPAT5 KRTAP2-4 WIPI1 TRIML2 H4C6 NAIF1 DNMBP DTX3 COX14 GLIS1 PMM1 MEX3A LOXL2 BRI3 KCNJ14 H4C9 SPINK2 NINJ2
TGM1 PEG10 FLNB MARVELD1 CT45A10 ADSS1 OS9 CT45A8 NTN5 TNFRSF14 TIMP2 CCDC136 PBXIP1 PEX2 MIMS2 KRTAP2-3 STXBP6 H4C15 EFHC1 ZBTB45 MAGEA6 TCF25 H4C8 H4C3 PLEKHG4
ABCC5 NETO2 SNPH CREB5 ITIH4 QTRT1 CD68 FAR2 TMEM200A CLEC11A IFFO1 FUZ CHMP2A PDK4 IL7 FLNA PRR29 SCN4B PRRT2 H4C14 CT45A1 ITPKA ID2 RGS14 TEX14
CTSH SHFL COL18A1 H4C13 PON3 SLC35G6 SLC35G5 H4C12 DNM1 HEBP1 PRKCQ SMIM29 CT45A7 NLGN2 MVP PTGDS PALLD GREB1L ANG JADE3 TMEM94 ATP9A EPM2AIP1 ECHDC2 TSPAN17
CT45A5 KPTN RBM4B SALL2 DRAP1 CD36 ODAD4 ANKRD6 THPO CDH15 MAGEA10 MICAL1 ATL3 FKBP1B KRTAP3-1 CT45A6 MVD SHROOM3 BNIP3L GLDC ING4 H4C1 H4C4 CCR10 TXNIP
H4C16 MAGEA8 ATP2A1 BSCL2 CCND2 PNMA3 CIB2 CT45A3 CHRD RFLNB HCLS1 MAGEA9B LMCD1 CCDC169-SOHLH2 PBX4 VIM FANCF ENO2 ABCA3
